regulation of viral life cycle
Macaca mulatta, Gene Ontology annotations

Any process that modulates the frequency, rate or extent of viral life cycle.

Identifier: GO:1903900
Parent terms: is a regulation of viral process
Regulates: regulates viral life cycle
Child terms with annotated genes: regulation of viral genome replication (70); regulation of viral entry into host cell (8); regulation of intracellular transport of viral material (3); negative regulation of viral life cycle (4); positive regulation of viral life cycle (13)
Aspect: biological process
Evidence codes: IEA electronic annotation

Genes annotated directly (1):
- LAMP3 (lysosomal associated membrane protein 3): involved in, IEA

Further genes annotated to more specific terms (88):
- LOC720763 (interferon-induced transmembrane protein 3-like)
- SLPI (secretory leukocyte peptidase inhibitor)
- SHFL (shiftless antiviral inhibitor of ribosomal frameshifting)
- A0A1D5RHF9
- HACD3 (3-hydroxyacyl-CoA dehydratase 3)
- ADAR (adenosine deaminase RNA specific)
- FURIN (furin, paired basic amino acid cleaving enzyme)
- IFIT5 (interferon induced protein with tetratricopeptide repeats 5)
- APOBEC3B (apolipoprotein B mRNA editing enzyme catalytic subunit 3B)
- FMR1 (Fragile X messenger ribonucleoprotein 1)
- STAU1 (staufen double-stranded RNA binding protein 1)
- ARK2N (arkadia (RNF111) N-terminal like PKA signaling regulator 2N)
- RNASEL (ribonuclease L)
- SRPK2 (SRSF protein kinase 2)
- N4BP1 (NEDD4 binding protein 1)
- PROX1 (prospero homeobox 1)
- BECN1 (beclin 1)
- SQSTM1 (sequestosome 1)
- F6ZD94
- TRIM6 (tripartite motif containing 6)
- BST2 (bone marrow stromal cell antigen 2)
- CD209 (CD209 molecule)
- TYRO3 (TYRO3 protein tyrosine kinase)
- TRIM15 (tripartite motif containing 15)
- ILF3 (interleukin enhancer binding factor 3)
- AXL (AXL receptor tyrosine kinase)
- FAM111A (FAM111 trypsin like peptidase A)
- DDX3X (DEAD-box helicase 3 X-linked)
- NOTCH1 (notch receptor 1)
- RSAD2 (radical S-adenosyl methionine domain containing 2)
- F6ZD87
- TOP2B (DNA topoisomerase II beta)
- GBP7 (guanylate binding protein 7)
- P4HB (prolyl 4-hydroxylase subunit beta)
- TMPRSS4 (transmembrane serine protease 4)
- TNF (tumor necrosis factor)
- ISG15 (ISG15 ubiquitin like modifier)
- IFI16 (interferon gamma inducible protein 16)
- RAD23A (RAD23 homolog A, nucleotide excision repair protein)
- OAS1 (2'-5'-oligoadenylate synthetase 1)
- APOBEC3H (apolipoprotein B mRNA editing enzyme catalytic subunit 3H)
- PABPC1 (poly(A) binding protein cytoplasmic 1)
- IFIT1 (interferon induced protein with tetratricopeptide repeats 1)
- LOC697687
- TARBP2 (TARBP2 subunit of RISC loading complex)
- EIF2AK2 (eukaryotic translation initiation factor 2 alpha kinase 2)
- VPS37B (VPS37B subunit of ESCRT-I)
- NR5A2 (nuclear receptor subfamily 5 group A member 2)
- MAVS (mitochondrial antiviral signaling protein)
- TOP2A (DNA topoisomerase II alpha)
- MX1 (MX dynamin like GTPase 1)
- HMGA2 (high mobility group AT-hook 2)
- SRPK1 (SRSF protein kinase 1)
- PDE12 (phosphodiesterase 12)
- KPNA2 (karyopherin subunit alpha 2)
- OAS2 (2'-5'-oligoadenylate synthetase 2)
- OAS3 (2'-5'-oligoadenylate synthetase 3)
- OASL (2'-5'-oligoadenylate synthetase like)
- AICDA (activation induced cytidine deaminase)
- CCL5 (C-C motif chemokine ligand 5)
- CLEC4G (C-type lectin domain family 4 member G)
- PLSCR1 (phospholipid scramblase 1)
- TMEM39A (transmembrane protein 39A)
- CH25H (cholesterol 25-hydroxylase)
- TSG101 (tumor susceptibility 101)
- PPIA (peptidylprolyl isomerase A)
- ADARB1 (adenosine deaminase RNA specific B1)
- SMPD1 (sphingomyelin phosphodiesterase 1)
- PKN2 (protein kinase N2)
- ZNFX1 (zinc finger NFX1-type containing 1)
- ZC3HAV1 (zinc finger CCCH-type containing, antiviral 1)
- APOBEC3G (apolipoprotein B mRNA editing enzyme catalytic subunit 3G)
- APOBEC3A (apolipoprotein B mRNA editing enzyme catalytic subunit 3A)
- CXCL8 (C-X-C motif chemokine ligand 8)
- LARP1 (La ribonucleoprotein 1, translational regulator)
- HS3ST5 (heparan sulfate-glucosamine 3-sulfotransferase 5)
- TMPRSS2 (transmembrane serine protease 2)
- ISG20 (interferon stimulated exonuclease gene 20)
- ATG7 (autophagy related 7)
- PPIE (peptidylprolyl isomerase E)
- BCL2 (BCL2 apoptosis regulator)
- PPIH (peptidylprolyl isomerase H)
- DDB1 (damage specific DNA binding protein 1)
- FKBP6 (FKBP prolyl isomerase family member 6 (inactive))
- TRIM5 (tripartite motif containing 5)
- IFNB1 (interferon beta 1)
- NECTIN2 (nectin cell adhesion molecule 2)
- INPP5K (inositol polyphosphate-5-phosphatase K)
